# methylenetetrahydrofolate dehydrogenase (NAD+) activity

Organism: Candida albicans SC5314
Source: Gene Ontology annotations
Aspect: molecular function
Evidence codes: IBA biological aspect of ancestor

Catalysis of the reaction: (6R)-5,10-methylene-5,6,7,8-tetrahydrofolate + NAD+ = (6R)-5,10-methenyltetrahydrofolate + NADH.

Genes annotated directly (1):
- CAALFM_C404720WA (methylenetetrahydrofolate dehydrogenase (NAD(+))): enables, IBA

Identifier: GO:0004487
Parent terms: is a oxidoreductase activity, acting on the CH-NH group of donors, NAD or NADP as acceptor
